MP_DECREASED_PLACENTA_WEIGHT
Mus musculus, MSigDB 2026.2.Mm, Mammalian Phenotype Ontology

reduction in the weight of the organ of metabolic interchange between fetus and mother

Exact source: MP:0004921

Members (31):
Ada Adm Akt1 Alkbh1 Cbs Celf1 Fbxw8 Fos Gjb5 Grb10 Igf2 Igf2bp1 Llgl2 Meg3 Mest Mir127 Naa10 Pgf Plk2 Pon3 Prl7d1 Ptp4a2 Raf1 Rgcc Rtl1
Slc38a4 Slc52a3 Ssr3 Syde1 Utf1 Wbp11
